GO term: diphosphotransferase activity
Species: Escherichia coli K-12
Database: Gene Ontology annotations
Description: Catalysis of the transfer of a diphosphate group from one compound (donor) to a another (acceptor).
Identifier: GO:0016778
Parent terms: is a transferase activity, transferring phosphorus-containing groups
Child terms with annotated genes: 2-amino-4-hydroxy-6-hydroxymethyldihydropteridine diphosphokinase activity (1); ribose phosphate diphosphokinase activity (1); GTP diphosphokinase activity (2)
Aspect: molecular function
Evidence codes: IDA direct assay

Genes annotated directly (1):
- ppk (polyphosphate kinase): enables, IDA PMID:9012801

Further genes annotated to more specific terms (4):
folK, prs, relA, spoT
